cd93
Homo sapiens, Harmonizome dataset GeneRIF Biological Term Annotations

CD93 molecule. The protein encoded by this gene is a cell-surface glycoprotein and type I membrane protein that was originally identified as a myeloid cell-specific marker. The encoded protein was once thought to be a receptor for C1q, but now is thought to instead be involved in intercellular adhesion and in the clearance of apoptotic cells. The intracellular cytoplasmic tail of this protein has been found to interact with moesin, a protein known to play a role in linking transmembrane proteins to the cytoskeleton and in the remodelling of the cytoskeleton. [provided by RefSeq, Jul 2008] (NCBI Entrez Gene Database, 22918)

Set type: biological term
Association: gene-biological term associations from literature-supported statements describing functions of genes
Measurement: association by literature curation

Genes (7):
CD44, CD93, CX3CL1, LRP1, PTPRC, SELPLG, SPN
